Organism: Homo sapiens
Source: Rat Genome Database disease ontology annotations
Evidence codes: EXP inferred from experiment; ISO sequence orthology

Genes annotated directly (4):
- GRIA1 (glutamate ionotropic receptor AMPA type subunit 1): EXP from CTD PMID:34624383
- GRIA2 (glutamate ionotropic receptor AMPA type subunit 2): EXP from CTD PMID:34624383
- LPAR1 (lysophosphatidic acid receptor 1): EXP from CTD PMID:11087877
- SERPINF1 (serpin family F member 1): ISO PMID:23825416

Further genes annotated to more specific terms (26):
ANKRD11, ARHGAP35, CEP290, CTCF, DUSP6, FEZF1, FGF17, FGFR1, FLRT3, HS6ST1, IL17RD, KISS1, KISS1R, LGR4, MID1, MYH7, NDNF, NSMF, PDGFB, SEMA3A, SLC6A6, SMCHD1, SPRY4, TAC3, TACR3,
WDR11

Disease: Olfaction Disorders
Loss of or impaired ability to smell. This may be caused by OLFACTORY NERVE DISEASES; PARANASAL SINUS DISEASES; viral RESPIRATORY TRACT INFECTIONS; CRANIOCEREBRAL TRAUMA; SMOKING; and other conditions.
Identifier: DOID:9004042
Synonyms: Cacosmia; Dysosmia; Olfaction Disorder; Paraosmia; Smell Disorder; Smell Disorders
Parent terms: is a sensory system disease
Child terms with annotated genes: hypogonadotropic hypogonadism 11 with or without anosmia (3); hypogonadotropic hypogonadism 13 with or without anosmia (1); hypogonadotropic hypogonadism 8 with or without anosmia (1); hypogonadotropic hypogonadism 15 with or without anosmia (1); hypogonadotropic hypogonadism 18 with or without anosmia (1); hypogonadotropic hypogonadism 17 with or without anosmia (1); hypogonadotropic hypogonadism 16 with or without anosmia (1); hypogonadotropic hypogonadism 22 with or without anosmia (1); hypogonadotropic hypogonadism 20 with or without anosmia (1); hypogonadotropic hypogonadism 9 with or without anosmia (1); hypogonadotropic hypogonadism 14 with or without anosmia (1); hypogonadotropic hypogonadism 10 with or without anosmia (1); hypogonadotropic hypogonadism 19 with or without anosmia (1); hypogonadotropic hypogonadism 21 with or without anosmia (1); Anosmia (11)
